# Solute carrier family 1 (SLC1)

Organism: Homo sapiens
Source: HGNC gene groups

References: PMID:23506861.

Members (7):
SLC1A2, SLC1A4, SLC1A5, SLC1A1, SLC1A3, SLC1A7, SLC1A6

Identifier: HGNC group 2154
Parent terms: subgroup of Solute carrier families (SLC)
